Arid3a
Mus musculus, miEAA, TransmiR Transcription factors precursor

microRNAs (17):
- mmu-mir-23b
- mmu-mir-3473d
- mmu-mir-21a
- mmu-mir-7023
- mmu-mir-615
- mmu-mir-7674
- mmu-mir-688
- mmu-mir-1932
- mmu-mir-5620
- mmu-mir-27b
- mmu-mir-6905
- mmu-mir-24-1
- mmu-mir-101c
- mmu-mir-1198
- mmu-mir-7665
- mmu-mir-7b
- mmu-mir-6236
